# hsa-miR-892a

Organism: Homo sapiens
Source: Harmonizome dataset TargetScan Predicted Conserved microRNA Targets
Set type: microRNA
Association: target gene-microRNA associations predicted using conserved miRNA seed sequences
Measurement: association by computational motif search

Genes (241):
BACE1, CHD1, WDR43, NPTX1, FIGNL2, YWHAZ, IGFBP1, IRX2, R3HDM2, PRKAR2B, EEIG2, RAB3B, ARHGEF7, CENPK, ZEB1, EFNB2, RBM27, PRRG1, ARID4B, CITED2, ST8SIA3, SCAMP1, BTF3L4, KANK1, PPM1D,
YIPF6, RTL8C, ADAMTS5, ITGA6, RAB6A, UBE2B, RANBP10, RECK, KAT6A, FOXP2, HTR2C, ARIH1, PAM, PXDC1, PIN1, MTCL1, NAA16, PHKA1, KLF5, RAB2A, EIF2S1, THAP6, SPG11, CBL, RAPGEF2,
BAZ2B, RGS3, ADCY2, NLGN3, SHANK2, CRKL, MAPRE2, TAC4, IER5, PCDHA12, PCDHA7, PCDHA11, PCDHA10, PCDHA6, PCDHA1, PCDHA3, PCDHA2, CERCAM, PCDHA13, PCDHAC1, PCDHAC2, PCDHA9, PCDHA8, PCDHA5, PCDHA4,
RERE, LSM14A, SULF1, PNKD, PLAGL2, NCBP3, XPO1, RCOR3, CCDC178, SLC38A1, CSF1, AZIN1, USP10, AFF3, TRIM14, CAMTA1, DDN, OSMR, LRP3, ZNF592, RHO, MAPK6, TRAPPC13, EHF, PTPRF,
NLGN4X, CLPTM1, ZNF106, GJC1, PPP3R1, WHRN, PLPPR1, CDK17, UBE2N, PPFIA1, AP4E1, LRRN3, EIF2B3, OLA1, SEPTIN7, MAP4K4, IL7, GRIK2, STXBP5L, PISD, ARFGAP3, STARD13, PPP2R2A, PTPRG, NR3C1,
ASB4, PTPRQ, DYRK1A, PEDS1-UBE2V1, ZNF250, UBE2V1, TMEM101, SLC39A14, SETBP1, SLC16A2, CCDC85C, HRAS, RAD23B, GGCX, OTUD4, MFN2, HECW2, MAP2K4, CYB5D1, RAD51D, CYB5B, SSH2, RHPN2, SYNC, GALK2,
SATB1, ASCC2, UNC5D, MYLK, OSBPL6, CAST, BAG6, SMAD2, SOX5, ASXL1, PIGH, CDC42BPA, APC, MN1, DNAAF9, ELF2, LRP1, FAM133B, CNTFR, TAOK1, TANC2, CDYL2, CDK14, FOXJ1, ODAD3,
PPFIBP2, SPRY3, ZNF652, REEP1, FAM110C, AP3M1, RCAN2, FBXW7, CUEDC2, SSR3, GALNT2, CTBP1, FOXP1, EPB41, FLI1, ARL4C, FOXN3, PDK2, BCL11A, ERO1B, ZFP36L2, YAF2, DPYSL5, MAP2, RAB18,
RBFOX2, WBP1L, RAG1, ERLIN1, BRWD3, NRF1, DACH1, ANKRD12, NLN, SLC8A1, SCN9A, BRPF3, TENT4B, ONECUT2, NF1, KSR2, MBNL3, SLC1A2, RIMKLA, ZCCHC14, CNOT6L, NFIB, ZBTB34, TMEM135, ZNF148,
ESR1, GPRIN3, BNC2, KIAA0040, BEND4, SEPTIN11, IGF2BP1, ZKSCAN2, TNRC6B, ACVR2A, GATC, AKAP6, INO80D, ANKRD52, SIAH3, MARCHF3

Link: http://www.targetscan.org/cgi-bin/targetscan/vert_70/targetscan.cgi?mirg=hsa-miR-892a
